Organism: Homo sapiens
Source: Harmonizome dataset GO Biological Process Annotations 2015
Set type: biological process

Genes (59):
- ABCB6 (ATP binding cassette subfamily B member 6 (LAN blood group))
- ABCC1 (ATP binding cassette subfamily C member 1 (ABCC1 blood group))
- ABCD4 (ATP binding cassette subfamily D member 4)
- ALAD (aminolevulinate dehydratase)
- ALAS1 (5'-aminolevulinate synthase 1)
- ALAS2 (5'-aminolevulinate synthase 2)
- AMBP (alpha-1-microglobulin/bikunin precursor)
- AMN (amnion associated transmembrane protein)
- ANK1 (ankyrin 1)
- ATP5IF1 (ATP synthase inhibitory factor subunit 1)
- BDH2 (3-hydroxybutyrate dehydrogenase 2)
- BLVRA (biliverdin reductase A)
- BLVRB (biliverdin reductase B)
- CBLIF (cobalamin binding intrinsic factor)
- CD320 (CD320 molecule)
- COX10 (cytochrome c oxidase assembly factor heme A:farnesyltransferase COX10)
- COX15 (cytochrome c oxidase assembly factor COX15)
- CPOX (coproporphyrinogen oxidase)
- CTRB2 (chymotrypsinogen B2)
- CUBN (cubilin)
- CYP1A1 (cytochrome P450 family 1 subfamily A member 1)
- CYP1A2 (cytochrome P450 family 1 subfamily A member 2)
- EIF2AK1 (eukaryotic translation initiation factor 2 alpha kinase 1)
- FECH (ferrochelatase)
- FXN (frataxin)
- HMBS (hydroxymethylbilane synthase)
- HMOX1 (heme oxygenase 1)
- HMOX2 (heme oxygenase 2)
- HPX (hemopexin)
- IBA57 (iron-sulfur cluster assembly factor IBA57)
- IREB2 (iron responsive element binding protein 2)
- LMBRD1 (LMBR1 domain containing 1)
- MMAA (metabolism of cobalamin associated A)
- MMAB (metabolism of cobalamin associated B)
- MMACHC (metabolism of cobalamin associated C)
- MMADHC (metabolism of cobalamin associated D)
- MMUT (methylmalonyl-CoA mutase)
- MTR (5-methyltetrahydrofolate-homocysteine methyltransferase)
- MTRR (5-methyltetrahydrofolate-homocysteine methyltransferase reductase)
- NFE2L1 (NFE2 like bZIP transcription factor 1)
- PPOX (protoporphyrinogen oxidase)
- PRSS1 (serine protease 1)
- PRSS3 (serine protease 3)
- RSAD1 (radical S-adenosyl methionine domain containing 1)
- SLC11A2 (solute carrier family 11 member 2)
- SLC25A38 (solute carrier family 25 member 38)
- SLC25A39 (solute carrier family 25 member 39)
- SPTA1 (spectrin alpha, erythrocytic 1)
- SPTB (spectrin beta, erythrocytic)
- SUCLA2 (succinate-CoA ligase ADP-forming subunit beta)
- TCN1 (transcobalamin 1)
- TCN2 (transcobalamin 2)
- TMEM14C (transmembrane protein 14C)
- TNFRSF1A (TNF receptor superfamily member 1A)
- TSPO (translocator protein)
- UGT1A1 (UDP glucuronosyltransferase family 1 member A1)
- UGT1A4 (UDP glucuronosyltransferase family 1 member A4)
- UROD (uroporphyrinogen decarboxylase)
- UROS (uroporphyrinogen III synthase)

Gene set: tetrapyrrole metabolic process
The chemical reactions and pathways involving tetrapyrroles, natural pigments containing four pyrrole rings joined by one-carbon units linking position 2 of one pyrrole ring to position 5 of the next. (Gene Ontology, GO_0033013)
Link: http://amigo.geneontology.org/amigo/term/GO:0033013
